Set: GOBP_CARDIAC_MUSCLE_CELL_DIFFERENTIATION
Species: Homo sapiens
Database: MSigDB 2026.2.Hs, GO biological process
Description: cardiac muscle cell differentiation
Exact source: GO:0055007

Members (104):
ARRB2, TTN, PPARA, MIR199B, SLC8A1, G6PD, ADPRHL1, MIR1-1, PDGFRB, ACTC1, CCNB1, PDGFRA, BMP4, MIR195, MIR19B1, OBSL1, ALPK2, PRICKLE1, CAV3, FHOD3, KDM6B, TGFB1, GSK3A, TBX18, FHL2,
ISL1, NEBL, AKAP13, MESP1, ALPK3, TOMM70, WT1, CXADR, BMP10, MIR590, BMP2, GREM1, AKAP6, DKK1, NPPA, RGS2, FRS2, CBY1, GSK3B, CSRP3, TBX5, PLEC, DLL1, MIR24-1, VEGFA,
KAT2A, PAK1, FZD7, SOX6, IRX3, MIR23A, MYOCD, PROX1, MIR199A1, CALR, FOXP1, MYLK3, SORBS2, SHOX2, WNT3A, PDLIM5, ASB2, BMPR1A, MIR200B, TCAP, EDN1, SMAD4, MEF2C, MYH6, MEIS1,
MAML1, NEB, GATA4, SIRT6, MYL2, EFNB2, CACYBP, ACTN2, MYH11, MIR222, NKX2-5, LRRC10, TBX3, HEY2, SIK1, YY1, NKX2-6, CDK1, ACVR1, MIR499A, NRAP, CARMN, MIR204, IGF1, RGS4,
CTDP1, NRG1, MIR208A, MIR19A
